# DB7

Organism: Caenorhabditis elegans
Source: Alliance of Genome Resources curated wild-type expression

Ventral cord motor neurons, innervate dorsal muscles

Genes expressed here (38):
- ceh-82 (Homeobox domain-containing protein): (L4 larva Ce, in situ reporter) PMID:32814896
- efn-2 (Ephrin RBD domain-containing protein): (Nematoda Life Stage, in situ reporter) PMID:23979582
- unc-129 (BMP-like protein unc-129): (larva Ce, in situ reporter) PMID:28677525; (Nematoda Life Stage, in situ reporter) PMID:9685266; 2 more
- ceh-18 (Homeobox protein ceh-18;POU domain protein): (L4 larva Ce, in situ reporter) PMID:32814896
- unc-8 (Degenerin unc-8): (Nematoda Life Stage, in situ reporter) PMID:33378642
- acr-2 (Acetylcholine receptor subunit beta-type acr-2): (Nematoda Life Stage, in situ reporter) PMID:33378642
- ceh-21 (Homeobox protein ceh-21): (L4 larva Ce, in situ reporter) PMID:32814896
- ceh-39 (Homeobox protein ceh-39): (L4 larva Ce, in situ reporter) PMID:32814896
- ace-2 (Carboxylic ester hydrolase): (Nematoda Life Stage, in situ reporter) PMID:26705699
- ceh-30 (Homeobox protein ceh-30): (L4 larva Ce, in situ reporter) PMID:32814896
- mab-5 (Homeobox protein mab-5): (L4 larva Ce, in situ reporter) PMID:32814896; (Nematoda Life Stage, in situ reporter) PMID:35226663
- unc-3 (Transcription factor unc-3): (Nematoda Life Stage, expression assay) PMID:31902393
- acr-5 (Acetylcholine receptor subunit alpha-type acr-5): (Nematoda Life Stage, in situ reporter) PMID:33378642
- lin-41 (Protein lin-41): (Nematoda Life Stage, expression assay) PMID:35622497
- ceh-44 (Homeobox protein cut-like ceh-44): (L4 larva Ce, expression assay) PMID:32814896
- ceh-100 (Homeobox domain-containing protein): (L4 larva Ce, expression assay) PMID:32814896
- ceh-58 (Homeobox domain-containing protein): (L4 larva Ce, expression assay) PMID:32814896
- unc-17 (Vesicular acetylcholine transporter unc-17): (Nematoda Life Stage, in situ reporter) PMID:26705699
- unc-62 (Homeobox protein unc-62): (L4 larva Ce, in situ reporter) PMID:32814896
- ceh-20 (Homeobox protein ceh-20): (L4 larva Ce, expression assay) PMID:32814896
- exc-7 (RRM domain-containing protein): (newly molted young adult hermaphrodite Ce, expression assay) PMID:32550450
- nmgp-1 (Neuronal Membrane GlycoProtein): (adult hermaphrodite Ce, in situ reporter) PMID:34816431
- lin-39 (Homeobox protein lin-39): (L4 larva Ce, in situ reporter) PMID:32814896; (Nematoda Life Stage, in situ reporter) PMID:35226663; 1 more
- ceh-41 (Homeobox domain-containing protein): (L4 larva Ce, in situ reporter) PMID:32814896
- cfi-1 (AT-rich interactive domain-containing protein cfi-1): (Nematoda Life Stage, in situ reporter) PMID:28677525
- vab-7 (Homeobox protein vab-7): (Nematoda Life Stage, immunohistochemistry) PMID:11861469; (L4 larva Ce, expression assay) PMID:32814896
- ceh-88 (Homeobox domain-containing protein): (L4 larva Ce, in situ reporter) PMID:32814896
- vab-3 (Paired box protein 6 homolog): (L4 larva Ce, in situ reporter) PMID:32814896
- ceh-38 (Homeobox protein ceh-38;One cut domain family member): (L4 larva Ce, in situ reporter) PMID:32814896
- zfh-2 (Zinc Finger and Homeobox;Zinc finger homeobox protein 4;Zinc finger protein): (L4 larva Ce, expression assay) PMID:32814896
- nsy-7 (Transcription factor nsy-7): (L4 larva Ce, in situ reporter) PMID:32814896
- cho-1 (High-affinity choline transporter 1): (Nematoda Life Stage, in situ reporter) PMID:26705699
- ceh-74 (Homeobox domain-containing protein): (L4 larva Ce, in situ reporter) PMID:32814896
- flp-3 (TPLGTMRF-amide): (dauer larva Ce, in situ reporter) PMID:33378642
- ceh-89 (Homeodomain-only protein): (L4 larva Ce, expression assay) PMID:32814896
- crim-1 (Cysteine-rich motor neuron 1 protein;Cysteine-rich motor neuron 1 protein-like): (Nematoda Life Stage, in situ reporter) PMID:17869238
- dbl-1 (Protein dbl-1): (Nematoda Life Stage, in situ reporter) PMID:9847238
- ceh-48 (One cut domain family member): (L4 larva Ce, in situ reporter) PMID:32814896

Identifier: WBbt:0004840
Parent terms: is a DB neuron; is a ventral cord neuron
